# GBA2

Organism: Homo sapiens
Source: Harmonizome dataset Pathway Commons Protein-Protein Interactions
Set type: interacting protein
Association: protein-protein associations from low-throughput or high-throughput protein-protein interaction data
Measurement: association by data aggregation

glucosidase, beta (bile acid) 2. This gene encodes a microsomal beta-glucosidase that catalyzes the hydrolysis of bile acid 3-O-glucosides as endogenous compounds. Studies to determine subcellular localization of this protein in the liver indicated that the enzyme was mainly enriched in the microsomal fraction where it appeared to be confined to the endoplasmic reticulum. This putative transmembrane protein is thought to play a role in carbohydrate transport and metabolism. [provided by RefSeq, Jul 2008] (NCBI Entrez Gene Database, 57704)

Genes (1):
- APP (amyloid beta precursor protein)

Link: http://www.ncbi.nlm.nih.gov/gene/57704
